# RP11-100N20.1

Organism: Homo sapiens
Source: miEAA, NPInter mature

microRNAs (1):
- hsa-miR-106a-3p
